tpmt
Homo sapiens, Harmonizome dataset GeneRIF Biological Term Annotations

thiopurine S-methyltransferase. This gene encodes the enzyme that metabolizes thiopurine drugs via S-adenosyl-L-methionine as the S-methyl donor and S-adenosyl-L-homocysteine as a byproduct. Thiopurine drugs such as 6-mercaptopurine are used as chemotherapeutic agents. Genetic polymorphisms that affect this enzymatic activity are correlated with variations in sensitivity and toxicity to such drugs within individuals, causing thiopurine S-methyltransferase deficiency. Related pseudogenes have been identified on chromosomes 3, 18 and X. [provided by RefSeq, Aug 2014] (NCBI Entrez Gene Database, 7172)

Set type: biological term
Association: gene-biological term associations from literature-supported statements describing functions of genes
Measurement: association by literature curation

Genes (11):
TPMT, TYMS, COMT, UGT1A1, PACSIN2, ABCB1, NAT2, DPYD, ITPA, ABCC3, MTHFR
